# Obesity, Abdominal

Organism: Homo sapiens
Source: DisGeNET, all sources
Class: Finding

Score 0.3 or more (2):
- EIF2S3 (eukaryotic translation initiation factor 2 subunit gamma)
- HSD11B1 (hydroxysteroid 11-beta dehydrogenase 1)

Score 0.1 to 0.3 (19):
SNHG14, LIPE, MTTP, NDN, SNRPN, MKRN3, CUL4B, HERC2, AIP, USP8, DYRK1B, MKRN3-AS1, NPAP1, MAGEL2, RNPC3, PWAR1, SNORD115-1, PWRN1, SNORD116-1

UMLS: C0311277
